MAP3K3 (mitogen-activated protein kinase kinase kinase 3)
Homo sapiens, KEA3, PhosphoSitePlus 2021 library

Content: substrates from PhosphoSitePlus

Substrates (2):
GLI1 RCAN1
